CCDC80 (Homo sapiens): relations recorded in curated interaction databases

CCDC80 interacts with CFTR (IntAct/BioGRID) [PMID 26618866]; CUL4B (IntAct/BioGRID) [PMID 21145461]; DLST (IntAct/BioGRID) [PMID 29128334]; GCNT1 (IntAct) [PMID 23027862]; MYC (BioGRID) [PMID 35013218]; PCNA (IntAct) [PMID 26030842]; PRKAA1 (BioGRID) [PMID 31900314]; PXN (BIND) [PMID 15163412]; TFAP2A (IntAct) [PMID 24835590]; TFAP2C (IntAct) [PMID 24835590]; VIRMA (BioGRID) [PMID 29507755].